cortical endoplasmic reticulum
Candida dubliniensis CD36, Gene Ontology annotations

A cortical network of highly dynamic tubules that are juxtaposed to the plasma membrane and undergo ring closure and tubule-branching movements.

Identifier: GO:0032541
Synonyms: cortical ER
Parent terms: is a endoplasmic reticulum tubular network; part of cell cortex
Child terms with annotated genes: cortical endoplasmic reticulum lumen (1)
Aspect: cellular component
Evidence codes: IEA electronic annotation

Genes annotated directly: located in, IEA (7):
CD36_22340 OLE1 CD36_03960 ERG11 ARE2 LRO1 CHO2

Further genes annotated to more specific terms (1):
KAR2
